Organism: Homo sapiens
Source: Harmonizome dataset ChEA Transcription Factor Binding Site Profiles
Set type: transcription factor binding site profile
Association: gene-transcription factor binding site profile associations from low-throughput or high-throughput transcription factor functional studies
Measurement: association by data aggregation

Genes (480):
AADAC ABCG1 ACKR1 ADARB2 ADGRA1 ADSS1 AFAP1 AFDN AFDN-DT AHRR AIFM3 AKNA ALDH6A1 ALG1 ALKBH6 ALS2 AMACR AMN AMT ANAPC2 ANKDD1A ANKRD24 AP2S1 AP3S1 AP4M1
APAF1 APBB3 APIP APMAP APOBR ARAP3 ARCN1 ARFGEF2 ARHGEF5 ASH1L ATG12 ATN1 ATP4B AVP BAG1 BAIAP2 BAIAP3 BCAS1 BDKRB2 BPHL BPIFC BRSK2 C10orf71 C18orf63 C19orf47
C6orf47 CABIN1 CACNA1B CACUL1 CADM3 CAPZA1 CARMIL3 CBFA2T3 CCL24 CCM2 CD9 CDC42EP5 CDK16 CEP170B CFAP92 CHCHD5 CHMP5 CHUK CIC CIMAP1C CLDND2 CLIP3 CLN3 CMIP COL20A1
CPNE1 CREB3 CRIPAK CROCCP2 CSAG3 CSNK2B CSRNP2 CST11 CTDNEP1 CWF19L1 CX3CR1 CYB561D2 CYP2A6 CYP2A7 CYREN CYTOR DAXX DCUN1D2 DDRGK1 DEDD DEDD2 DEFA6 DEFB104A DERL3 DGCR8
DHX8 DIP2C DIP2C-AS1 DLG5 DLGAP4 DMRTC1 DMTN DNAL4 DOCK3 DOK7 DPY19L2P2 DRC4 DUX4 DYNLRB1 EBPL ECE2 EDA2R EFCAB12 EFCAB6 ELAVL2 ELMO2 ELP5 EMG1 ENAH ENO2
ENTR1 EOLA2 EPHB3 EPN2 ERP29 ESPN ETFB ETFDH EXOC2 F8A1 FAM106A FAM138C FAM222A FAM86B1 FAM86C1P FAM90A10 FAM90A4P FAM90A5 FAM90A9 FAU FCHSD1 FCRL2 FGFR1 FKBP15 FKBP6
FLJ22184 FLJ38379 FOSB FOXD4L6 FOXO3 FRG1 FTSJ3 GAGE1 GAGE12H GAGE12I GAGE2A GAGE4 GAGE8 GAS8-AS1 GATA1 GATA2 GEMIN6 GGT1 GIPC1 GLI2 GNG7 GNPTG GOLT1A GORASP1 GPANK1
GRIK5 GRK1 GSN GSTTP2 GUSBP15 HCG18 HDAC4 HDLBP HS3ST6 IFITM3 IFITM4P IFT20 IGHMBP2 IMP4 INF2 ING4 ITPA JMJD8 KAZALD1 KCNH8 KDM5A KHDC4 KIAA0753 KIFC3 KIR2DL1
KIR2DL3 KIR2DL5A KIR2DL5B KIR2DS1 KIR2DS2 KIR2DS4 KIR3DL1 KIR3DL2 KIR3DP1 KLK11 KRT17 KRT75 KRTAP24-1 LENG9 LIG3 LIN52 LINC00589 LINC00652 LINS1 LOC100132167 LOC285074 LOC440895 LOC440896 LOC441956 LOC541473
LOC642441 LOC642452 LOC643367 LOC653739 LPIN2 LRRC55 LSS LY6G5B MAGED4 MAN1B1 MANF MAP3K6 MAS1 MAZ MBTD1 MCM7 MDM2 MEA1 MELTF MGAT2 MGC72080 MIER2 MIGA2 MLLT10 MORN1
MRPL21 MRPL49 MRPS18B MST1 MTMR1 MUC1 MUC4 MUC6 MYO18A NAGPA NBPF1 NBPF10 NBPF11 NBPF12 NBPF14 NBPF20 NBPF3 NBPF8 NBR1 NFASC NICN1 NLRP4 NOTCH2NLA NOTCH4 NPRL2
NRGN NUDT9P1 NUTM2G OPALIN OPRL1 OR2A20P OR2A9P OR2T27 OR2T29 OR4N4 OR51D1 OR6B3 PARG PARP6 PCDH1 PCDH9 PCDHGA8 PCED1A PDCD6 PDE4DIP PDHX PEG3 PEX6 PGBD5 PHF23
PHLDB1 PI4KA PIGN PLD3 PLEKHA4 PLEKHA6 PLEKHG4B PLEKHG5 PLK1 PLPP2 PLPPR2 PMM2 PMPCA PMS2P2 POLE POLR2G POM121 POM121L8P PPP1R10 PPP2R5D PQBP1 PRKAR1B PRMT5 PROP1 PRPF6
PRPS1 PRRT2 PSMC5 PTDSS2 PTGER1 PTPN18 PTPRN2 PXMP2 RAB3D RABL2A RADIL RANGRF RARG RASA4 RASD2 RASGEF1C RASSF1 RBM12 RBM15B REEP1 RELCH REXO1L1P REXO1L2P REXO1L5P REXO1L6P
RGS19 RHOA RIN2 RNF166 RNF208 RPL32P3 RPL36AL RUMY1 SAMD10 SDC3 SENP3 SERPINB8 SERTAD3 SETD5 SEZ6 SGK2 SH2B3 SIRT6 SKIDA1 SLC12A5 SLC25A35 SLC31A1 SLC35A4 SLC35H1 SLC44A4
SLC45A2 SLC47A1 SLC4A5 SLC71A3P SLC7A5P2 SLC9A3 SLC9D1 SMA4 SNAP29 SNRPB2 SNRPN SNURF SNX29 SNX32 SOX10 SP6 SPATA31A1 SPDYE8 SPMIP6 SPOCK1 SPON1 SPRED1 SPRY3 SRA1 SRSF7
SSNA1 SSUH2 ST3GAL4 ST7L STT3A SUGT1P1 TCTA TEAD2 TGM5 TIMM17B TLN1 TMEM116 TMEM140 TMEM186 TMEM209 TMEM252 TMEM63C TMEM8B TMOD1 TMPRSS2 TNFAIP1 TNFRSF10D TNFSF12 TNFSF12-TNFSF13 TNFSF13
TPST2 TRIM39 TRIM50 TRIM73 TRIM74 TSR3 TTBK1 TTC21A TXNDC17 UBA1 UBAP2L UPK3B USP17L2 USP32P2 UTP18 VIPR2 VMA22 VPS16 WASH2P WASH3P WASH6P WASHC1 WDR24 WIPI2 XAB2
XRRA1 ZBTB21 ZBTB3 ZBTB4 ZFHX2 ZFP37 ZIM2 ZMYND10 ZNF239 ZNF420 ZNF462 ZNF473CR ZNF512B ZNF526 ZNF558 ZNF574 ZNF618 ZNF646 ZNF658 ZNF668 ZNF692 ZNF790 ZNF792 ZNG1A ZNG1C
ZNG1E ZNG1F ZNHIT2 ZNRF1 ZSCAN22

Gene set: CTNNB1-20615089-FETAL_BRAIN-HUMAN
Study: PMID:20615089
